negative regulation of cholesterol storage (GO:0010887)
Homo sapiens, miEAA, GO Annotations mature

microRNAs (1):
- hsa-miR-146a-5p
